Organism: Caenorhabditis elegans
Source: Alliance of Genome Resources disease annotations
Evidence codes: IEA electronic annotation

Associated genes (1):
- sul-2 (Sulfatase N-terminal domain-containing protein): implicated via orthology, IEA based on STS (Hsa)

Disease: X-linked ichthyosis
An ichthyosis that is characterized by a build-up of scales on the skin, typically on the back of the neck and trunk resulting from skin cells that do not properly separate from the outermost surface of the skin, and has material basis in X-linked recessive mutation or deletion of the STS gene on chromosome Xp22.
Identifier: DOID:1700
Synonyms: sex-linked ichthyosis; SSDD; Steroid Sulfatase Deficiency; STS deficiency; STS-RELATED CONDITION; STS-RELATED DISORDERS
Parent terms: is a X-linked recessive disease; is a ichthyosis; is a steroid inherited metabolic disorder; is a Genetic Skin Diseases
